GO term: ABC-type peptide antigen transporter activity
Species: Rattus norvegicus
Database: Gene Ontology annotations
Description: Catalysis of the reaction: peptide antigen(in) + ATP = peptide antigen(out) + ADP + phosphate.
Identifier: GO:0015433
Synonyms: ATP-dependent peptide antigen transmembrane transporter activity; major histocompatibility peptide transporter activity; peptide antigen-transporting ATPase activity
Parent terms: is a ABC-type peptide transporter activity
Aspect: molecular function
Evidence codes: IBA biological aspect of ancestor; IEA electronic annotation; ISO sequence orthology; TAS traceable author statement

Genes annotated directly (2):
- Tap1 (transporter 1, ATP binding cassette subfamily B member): contributes to, ISO | enables, TAS PMID:14622282; IEA; IBA; ISO
- Tap2 (transporter 2, ATP binding cassette subfamily B member): contributes to, ISO | enables, TAS PMID:14622282; IEA; ISO
